Organism: Homo sapiens
Source: Probes & Drugs

Targets (5):
- HRH1 (histamine receptor H1): antagonist; biochemical pActivity 5.0
- HRH2 (histamine receptor H2): antagonist; biochemical pActivity 5.0
- HRH3 (histamine receptor H3): cellular pActivity 8.37
- HRH4 (histamine receptor H4): antagonist; biochemical pActivity 5.0
- KCNH2 (potassium voltage-gated channel subfamily H member 2): biochemical pActivity 5.0

Compound: MK-0249
